GO term: adenine metabolic process
Species: Rattus norvegicus
Database: Gene Ontology annotations
Description: The chemical reactions and pathways involving adenine, 6-aminopurine, one of the five main bases found in nucleic acids and a component of numerous important derivatives of its corresponding ribonucleoside, adenosine.
Identifier: GO:0046083
Synonyms: adenine metabolism
Parent terms: is a purine nucleobase metabolic process
Child terms with annotated genes: adenine biosynthetic process (2)
Aspect: biological process
Evidence codes: ISO sequence orthology; NAS non-traceable author statement; TAS traceable author statement

Genes annotated directly (4):
- Ak2 (adenylate kinase 2): involved in, TAS PMID:8468325
- Hprt1 (hypoxanthine phosphoribosyltransferase 1): acts upstream of or within, ISO
- Aprt (adenine phosphoribosyl transferase): acts upstream of or within, ISO
- Ak1 (adenylate kinase 1): involved in, NAS PMID:8468325

Further genes annotated to more specific terms (1):
- Gart (phosphoribosylglycinamide formyltransferase, phosphoribosylglycinamide synthetase, phosphoribosylaminoimidazole synthetase)
